Organism: Bos taurus
Source: Gene Ontology annotations
Aspect: biological process
Evidence codes: IEA electronic annotation

Genes annotated directly (1):
- FER1L5 (fer-1 like family member 5): involved in, IEA

GO term: membrane fusion involved in acrosome reaction
The fusion of the plasma membrane of the sperm with the outer acrosomal membrane.
Identifier: GO:0002078
Synonyms: membrane fusion involved in the acrosomal reaction
Parent terms: is a cellular process involved in reproduction in multicellular organism; is a membrane fusion; part of acrosome reaction
